ZNF775 (zinc finger protein 775)
Homo sapiens, ChEA3 tissue library, heart

Content: genes co-expressed with the factor in samples of this tissue

Co-expressed genes (300):
CHCHD6, DEAF1, GCHFR, MLST8, LRRC45, BRAT1, OTUB1, SGSM3, PTOV1, PRMT1, TMEM161A, NAT14, RFXANK, AKAP8L, TCEA2, LRRC75B, SCRIB, GPS1, VPS37D, STRA13, KATNB1, FGD1, RHPN1, TIMM13, RHBDD3,
CCDC102A, ZNF74, PAGR1, NT5C, FARSA, FBXO46, DALRD3, ATAD3A, NTHL1, SH3GLB2, AAMP, COPE, ZNF444, RHOT2, RBM42, WDR18, RTKN, PEMT, NELFB, PRXL2B, TRMT2A, FANCE, GPX4, TAB1, RABL6,
ZNF467, TSTD1, ZNF446, POLL, FKBP8, MVB12A, ALDH16A1, SAMD1, RADIL, EBF4, TBL3, PDE6B, PABPN1, DHRS13, TMEM9, SREBF2, PPP2R1A, APEH, HMG20B, TRAPPC6A, ZNF692, WDR6, RAVER1, ARHGAP45, SPATC1L,
GTPBP3, ZNF777, SLC2A8, PRKRIP1, HSPBP1, RGS14, NT5C3B, ZFPM1, LRRC61, PIGQ, NAA80, CLCNKB, XAB2, TYSND1, CORO7, TMEM129, REEP2, KHK, SPOUT1, ATG4B, RUVBL2, POLRMT, ANO8, ACY1, PRKAR1B,
MMP15, ADCK5, PGAM1, MAGEF1, FAAP100, COX6A1, MIB2, LSM4, ALDH4A1, IRF2BPL, PUF60, PIH1D1, ERBB2, TMED1, LAGE3, THOP1, TELO2, HTRA2, SOX12, DPH7, DDX54, BAK1, KMT5C, MARK4, PTDSS2,
DUS1L, TAF6L, IFT140, REPIN1, NR2F6, PGLS, LRCH4, MIF, IFT27, STRN4, CEP131, DCAF15, ZNF219, GALK1, CHERP, INPP5E, NELFA, NUBP2, MAP1S, PPOX, ABCA7, QARS, CCAR2, PTH1R, LRFN4,
HAGHL, AKAP17A, CIB2, PHRF1, SPSB4, CNTROB, PCIF1, MED24, CXXC1, RASSF7, DNPH1, ZNF653, JMJD4, ZNF517, ZC3H3, CADM4, ARHGAP39, DHX30, POLDIP3, DKKL1, LLGL2, ZNF696, CDIP1, NOC4L, TOP3B,
SNRPD2, SPPL2B, LRWD1, PPP1R26, KLHDC3, TMC6, THOC6, BBLN, INPPL1, REEP6, MIER2, MAD1L1, ADAT3, CCDC120, GET4, TEDC1, RAB40C, PPP6R1, SAC3D1, HID1, SLC25A6, SAMD10, FUZ, SHARPIN, GSTP1,
DHX34, TPRN, LHPP, USP11, SCNN1D, PPAN, TBC1D10B, YJU2, PRCC, SMARCA4, TRABD, H1-10, CHST10, BAP1, TRIM28, EXOSC5, BACC1, TPI1, NEURL2, SLC26A6, STARD3, COASY, KLHDC9, MAGED2, PFKP,
N4BP3, PAK4, IRX2-DT, ZBTB17, HEXD, RAB11FIP3, LRRC14, SSBP4, NME4, PDXP, EIF4EBP1, TCF3, UBE2O, TLE6, SNAPC4, GALM, MUS81, CUTA, ZNF212, XKR8, MIR1915HG, CREB3L4, SMARCB1, PQBP1, COL18A1,
PLD3, TMEM25, COPS6, C1orf35, OXLD1, TRPC4AP, SF3A2, SLC25A5, TMEM94, PRPF6, LIPT2, NCAPH2, CPSF1, SF3B2, SLC26A11, NECAB3, C1orf159, SCAF1, SLC25A39, ARMC6, CDC34, CXXC5, STK32C, CSTF2, ALKBH4,
FBF1, RECQL5, NKX2-5, RCCD1, SIX5, C8orf33, GATA4, INTS1, FAM171A2, TFPT, MARK2, MRPL28, NFRKB, ANKZF1, CNPY3, SOX8, PAFAH1B3, MRPS26, APBB1, PFKL, EPHB3, TMEM132A, PDRG1, TEDC2, ENKD1
